Organism: Caenorhabditis elegans
Source: Alliance of Genome Resources disease annotations
Evidence codes: IEA electronic annotation

Associated genes (9):
- lem-2 (LEM protein 2): implicated via orthology, IEA based on lemd3 (Dre)
- let-60 (Ras protein let-60): implicated via orthology, IEA based on KRAS (Hsa), Kras (Mmu)
- lin-12 (lin-12/Notch intracellular domain): implicated via orthology, IEA based on Notch4 (Mmu)
- sars-1 (putative serine--tRNA ligase, cytoplasmic): implicated via orthology, IEA based on sars1 (Dre)
- sma-2 (Dwarfin sma-2;MH2 domain-containing protein): implicated via orthology, IEA based on smad9 (Dre)
- sma-6 (Serine/threonine-protein kinase receptor sma-6): implicated via orthology, IEA based on Acvrl1 (Mmu)
- ver-1 (Protein ver-1): marker via orthology, IEA based on FLT1 (Hsa), KDR (Hsa)
- ver-3 (Tyrosine-protein kinase receptor ver-3): marker via orthology, IEA based on FLT1 (Hsa), KDR (Hsa)
- ver-4 (Tyrosine-protein kinase receptor ver-4): marker via orthology, IEA based on FLT1 (Hsa), KDR (Hsa)

Disease: arteriovenous malformations of the brain
A central nervous system benign neoplasm that derives from endothelial cells and that is located in the brain.
Identifier: DOID:0060688
Synonyms: BAVM; Cerebral Arteriovenous Malformation; cerebral arteriovenous malformations; congenital intracranial arteriovenous malformations; intracranial arteriovenous malformation; intracranial arteriovenous malformations
Parent terms: is a central nervous system benign neoplasm; is a arteriovenous malformation; is a intracranial arterial disease; is a Central Nervous System Vascular Malformations
